Organism: Drosophila melanogaster
Source: Alliance of Genome Resources disease annotations
Evidence codes: IEA electronic annotation

Associated genes (1):
- Lap1 (Lap1): implicated via orthology, IEA based on LRRC7 (Hsa)

Disease: autosomal dominant intellectual developmental disorder 77
An autosomal dominant intellectual developmental disorder that is characterized by global developmental delay that leads to mild to moderate intellectual disability and that has material basis in heterozygous mutation in the LRRC7 gene on chromosome 1q31.1.
Identifier: DOID:0081469
Synonyms: INTELLECTUAL DEVELOPMENTAL DISORDER, AUTOSOMAL DOMINANT 77
Parent terms: is a autosomal dominant intellectual developmental disorder
